Moritella abyssi: curated Gene Ontology annotations
Source: UniProt-GOA
Evidence codes: EXP inferred from experiment

ornithine carbamoyltransferase activity (molecular function, GO:0004585)
- argF (Ornithine carbamoyltransferase): enables, EXP PMID:12644485
